KLF3 (KLF transcription factor 3)
Homo sapiens, ChEA3 tissue library, liver

Content: genes co-expressed with the factor in samples of this tissue

Co-expressed genes (300):
SGMS1, MORC3, CPEB4, GAB1, FOXN2, TCP11L2, ZDHHC17, BACH1, ABCB10, TRAK2, USP15, YOD1, ERI2, AFF1, HIPK1, ZNF24, RAPGEF2, CD2AP, DCUN1D1, EPS15, RMND5A, TAL1, CD36, LBR, TBC1D23,
DDI2, EPB41, NUDT4, CREBRF, FECH, BTRC, ERMAP, FCHO2, CENPC, GYPA, USP32, CPOX, GYPE, KEL, MOB1B, SLC4A1, OPA1, FBXO7, KLF1, PANK3, CLCN3, ATG14, SMC5, DNAJC6, SPTB,
SP3, BMP2K, PJA2, GPCPD1, PTAR1, GYPB, ADD2, ALS2, KLHL24, AFTPH, CEP120, MARCHF8, ALAS2, LIN54, EPB42, KAT2B, RFESD, PICALM, MXI1, ICAM4, PIP5K1B, GPBP1L1, JAK2, ATP11B, SOFU1,
CDKN1B, FNIP1, TENT5C, PDIK1L, DCAF12, SLC25A37, UBR2, MYL4, USP12, FBXO34, PPIP5K2, ARHGAP19, NFE2, RHCE, SPTA1, AMMECR1, TREML2, HBA1, RICTOR, FAM117A, RHAG, CDC27, ANK1, DCP2, B3GNT2,
DMXL1, ICE2, XK, GYPC, HBG2, SP4, ZNF451, RIPOR3, CHD1, KCNH2, TBCEL, SENP6, FHDC1, SCYL2, PDS5A, MFHAS1, RP13-228J13.6, OSBPL8, CA8, ITCH, TOPORS, DDX6, USP24, EIF5AP2, CERT1,
N4BP2, MINPP1, TPP2, TENT2, BCL2L11, NPAT, GAPVD1, NUP50, TXNDC16, CCP110, MTREX, TRMT1L, LYL1, RYBP, ANKLE1, HEMGN, TMPO, HK1, RHOT1, ZBTB44, TRAPPC8, QKI, PIM1, DYRK1A, LCOR,
MAPK14, XRN1, KLHL15, ERFE, IREB2, IL40, SENP7, GATA1, RAPGEF6, SLC39A8, HMGB2, ELF2, PIKFYVE, GALC, FBXL4, PNRC2, CLINT1, VCPIP1, SLC30A9, EIF4EP1, ATG2B, OSBP2, FRYL, CAB39, CCDC186,
C2CD5, C11orf21, TRIM33, ZGRF1, IKZF5, RB1, HBBP1, STRN, TRPM7, MBTD1, SCAF8, ZNF273, E2F2, ITGA4, RNF38, KIAA0232, SPATA9, UBR3, TRIM23, ZNF175, RP11-712B9.6, RNF144A, RSBN1, ARMC8, FNIP2,
XPO7, PIGN, RB1CC1, H1-5, LNPK, RELCH, ERBIN, PPP4R3B, ETNK1, WAPL, RSL24D1P8, YTHDC2, PHF3, AC073850.6, AGPAT5, HBA2, HBP1, CARNMT1, INTS6L, LMO2, H2BC9, JMY, RP13-228J13.8, SLC12A6, USP38,
SIRT1, SIKE1, ESRRG, SMARCAD1, GAB3, SERTAD2, UBE3A, TMED8, SNX2, KNL1, PPM1A, CFAP77, BIRC2, TSPAN32, ZBTB34, PTBP3, STRADB, MFSD2B, CLCN4, H2BC14, GTPBP2, UBAC1, SAMSN1, UBR1, FOXO3,
FGFR1OP2, NIPAL1, TFRC, AC005730.2, LEMD3, TMEM131L, SLC25A21, SLC40A1, MKRN1, SPN, PSME4, SCAF11, CEP192, FRRS1, GABPA, PHOSPHO1, ARL6IP1, SLAIN2, H1-3, MPP1, TRIM59, CTC-756D1.1, ATAD2B, LMBRD2, BNIP3L,
H2BC27P, DICER1, TMEM184C, NBAS, USP6NL, H1-4, TAFA2, WDR7, GEN1, LGR4, TRAPPC11, CENPE, WDR26, NAPEPLD, SHISA7, RNF138, CMTR2, MED23, NHLRC2, FBXO11, EXOC5, WNK3, LTN1, PLD1, COX6CP13
